Organism: Homo sapiens
Source: miEAA, NPInter mature

microRNAs (76):
- hsa-miR-33a-3p
- hsa-miR-519c-3p
- hsa-miR-452-3p
- hsa-miR-200c-3p
- hsa-miR-138-2-3p
- hsa-miR-2116-3p
- hsa-miR-568
- hsa-miR-20a-3p
- hsa-miR-544a
- hsa-miR-3666
- hsa-miR-29b-1-5p
- hsa-miR-708-3p
- hsa-miR-106a-3p
- hsa-miR-1303
- hsa-miR-7-1-3p
- hsa-miR-891b
- hsa-miR-301b-3p
- hsa-miR-448
- hsa-miR-3148
- hsa-miR-28-3p
- hsa-miR-519d-3p
- hsa-miR-1184
- hsa-miR-577
- hsa-miR-3117-3p
- hsa-miR-495-3p
- hsa-miR-17-3p
- hsa-miR-147a
- hsa-miR-1290
- hsa-miR-578
- hsa-miR-1301-3p
- hsa-miR-146a-3p
- hsa-miR-7-2-3p
- hsa-miR-193a-3p
- hsa-miR-548p
- hsa-miR-106b-3p
- hsa-miR-155-3p
- hsa-miR-1253
- hsa-miR-103a-2-5p
- hsa-miR-96-3p
- hsa-miR-3121-3p
- hsa-miR-224-3p
- hsa-miR-655-3p
- hsa-miR-130a-3p
- hsa-miR-513a-3p
- hsa-miR-502-3p
- hsa-miR-454-3p
- hsa-miR-429
- hsa-miR-200b-3p
- hsa-miR-1272
- hsa-miR-519a-3p
- hsa-miR-193b-3p
- hsa-miR-548l
- hsa-miR-20b-3p
- hsa-miR-130b-3p
- hsa-miR-107
- hsa-miR-374c-5p
- hsa-miR-4255
- hsa-miR-4295
- hsa-miR-519b-3p
- hsa-miR-1271-5p
- hsa-miR-1305
- hsa-miR-93-3p
- hsa-miR-3139
- hsa-miR-4310
- hsa-miR-522-3p
- hsa-miR-551b-3p
- hsa-miR-644a
- hsa-miR-606
- hsa-miR-302a-3p
- hsa-miR-582-3p
- hsa-miR-3115
- hsa-miR-526b-3p
- hsa-miR-301a-3p
- hsa-miR-4328
- hsa-miR-3065-3p
- hsa-miR-330-3p

microRNA set: TCF4
